# GOBP_REGULATION_OF_NK_T_CELL_ACTIVATION

Organism: Homo sapiens
Source: MSigDB 2026.2.Hs, GO biological process

regulation of NK T cell activation

Members (12):
IL12RB1, IL18, IL12RB2, ZBTB7B, RASAL3, IL23R, HSPH1, IL23A, LGALS3, IL12A, CD300A, IL12B

Exact source: GO:0051133
